Disease: infantile cerebellar-retinal degeneration
Species: Saccharomyces cerevisiae S288C
Database: Alliance of Genome Resources disease annotations
Description: A neurodegenerative disease that is characterized by onset between ages 2 and 6 months of truncal hypotonia, athetosis, seizures, and ophthalmologic abnormalities, particularly optic atrophy and retinal degeneration.
Identifier: DOID:0050883
Synonyms: ICRD
Parent terms: is a autosomal recessive disease; is a optic atrophy; is a retinal degeneration; is a Psychomotor Disorders; is a Athetosis; is a primary cerebellar degeneration
Evidence codes: IEA electronic annotation

Associated genes (1):
- ACO1 (aconitate hydratase ACO1): implicated via orthology, IEA based on ACO2 (Hsa), mAcon1 (Dme)
